Organism: Arabidopsis thaliana
Source: miEAA, GO Annotations indirect mature

microRNAs (3):
ath-miR398a-3p ath-miR398b-3p ath-miR398c-3p

microRNA set: chloroplast stroma (GO:0009570)
